# Thickened Helices

Organism: Homo sapiens
Source: Harmonizome dataset DisGeNET Gene-Phenotype Associations
Set type: phenotype
Association: gene-phenotype associations curated from genetic association studies
Measurement: genetic association by data aggregation from genome-wide association and other genetic association studies

Increased thickness of thehelix of the ear. (Human Phenotype Ontology, HP_0000391)

Genes (37):
- TCF4 (transcription factor 4)
- KAT6B (lysine acetyltransferase 6B)
- PIGV (phosphatidylinositol glycan anchor biosynthesis class V)
- PLA2G6 (phospholipase A2 group VI)
- NRAS (NRAS proto-oncogene, GTPase)
- PTPN11 (protein tyrosine phosphatase non-receptor type 11)
- PIGY (phosphatidylinositol glycan anchor biosynthesis class Y)
- DYRK1A (dual specificity tyrosine phosphorylation regulated kinase 1A)
- RB1 (RB transcriptional corepressor 1)
- MRAS (muscle RAS oncogene homolog)
- SOS2 (SOS Ras/Rho guanine nucleotide exchange factor 2)
- PGAP2 (post-GPI attachment to proteins 2)
- RAF1 (Raf-1 proto-oncogene, serine/threonine kinase)
- TAF1 (TATA-box binding protein associated factor 1)
- XYLT2 (xylosyltransferase 2)
- MAP2K2 (mitogen-activated protein kinase kinase 2)
- RIT1 (Ras like without CAAX 1)
- LZTR1 (leucine zipper like post translational regulator 1)
- KRAS (KRas proto-oncogene, GTPase)
- PGAP3 (post-GPI attachment to proteins phospholipase 3)
- DIS3L2 (DIS3 like 3'-5' exoribonuclease 2)
- FGFR2 (fibroblast growth factor receptor 2)
- PIGO (phosphatidylinositol glycan anchor biosynthesis class O)
- RASA2 (RAS p21 protein activator 2)
- BMP2 (bone morphogenetic protein 2)
- PPP1CB (protein phosphatase 1 catalytic subunit beta)
- MAP2K1 (mitogen-activated protein kinase kinase 1)
- ADAMTSL2 (ADAMTS like 2)
- BRAF (B-Raf proto-oncogene, serine/threonine kinase)
- PIGS (phosphatidylinositol glycan anchor biosynthesis class S)
- A2ML1 (alpha-2-macroglobulin like 1)
- PIGL (phosphatidylinositol glycan anchor biosynthesis class L)
- RRAS (RAS related)
- SMS (spermine synthase)
- PIGW (phosphatidylinositol glycan anchor biosynthesis class W)
- PBX1 (PBX homeobox 1)
- SOS1 (SOS Ras/Rac guanine nucleotide exchange factor 1)

Link: https://www.disgenet.org/browser/0/1/0/C1837732
